Organism: Mus musculus
Source: Gene Ontology annotations
Aspect: biological process
Evidence codes: IEA electronic annotation; IGI genetic interaction; ISO sequence orthology

Genes annotated directly (4):
- Bnip3l (BCL2/adenovirus E1B interacting protein 3-like): involved in, IEA
- Fxn (frataxin): involved in, ISO
- Slc9a1 (solute carrier family 9 (sodium/hydrogen exchanger), member 1): involved in, ISO; IEA
- Trp53 (transformation related protein 53): acts upstream of or within, IGI with Ppif (occurs in fibroblast) PMID:22726440

Further genes annotated to more specific terms (22):
- Atf2 (activating transcription factor 2)
- Atp5if1 (ATP synthase inhibitory factor subunit 1)
- Bak1 (BCL2-antagonist/killer 1)
- Bax (BCL2-associated X protein)
- Bcl2l11 (BCL2 like 11)
- Bid (BH3 interacting domain death agonist)
- Bloc1s2 (biogenesis of lysosomal organelles complex-1, subunit 2)
- Bnip3 (BCL2/adenovirus E1B interacting protein 3)
- Bok (BCL2-related ovarian killer)
- Eya2 (EYA transcriptional coactivator and phosphatase 2)
- Gsk3a (glycogen synthase kinase 3 alpha)
- Gsk3b (glycogen synthase kinase 3 beta)
- Hip1r (huntingtin interacting protein 1 related)
- Lrrk2 (leucine-rich repeat kinase 2)
- Ppif (peptidylprolyl isomerase F (cyclophilin F))
- Rhot1 (ras homolog family member T1)
- Rhot2 (ras homolog family member T2)
- Siva1 (SIVA1, apoptosis-inducing factor)
- Spg7 (SPG7, paraplegin matrix AAA peptidase subunit)
- Stpg1 (sperm tail PG rich repeat containing 1)
- Vdac2 (voltage-dependent anion channel 2)
- Zfp13 (zinc finger protein 13)

GO term: positive regulation of mitochondrial membrane permeability
Any process that increases the frequency, rate or extent of the passage or uptake of molecules by the mitochondrial membrane.
Identifier: GO:0035794
Synonyms: positive regulation of transport across mitochondrial membrane
Parent terms: is a regulation of mitochondrial membrane permeability; is a positive regulation of membrane permeability
Child terms with annotated genes: positive regulation of mitochondrial outer membrane permeabilization involved in apoptotic signaling pathway (9); mitochondrial outer membrane permeabilization involved in programmed cell death (13)
